# amplitudes

Organism: Homo sapiens
Source: Harmonizome dataset GeneRIF Biological Term Annotations
Set type: biological term
Association: gene-biological term associations from literature-supported statements describing functions of genes
Measurement: association by literature curation

Genes (15):
- SLC6A4 (solute carrier family 6 member 4)
- KCNQ2 (potassium voltage-gated channel subfamily Q member 2)
- ADRB2 (adrenoceptor beta 2)
- DRD4 (dopamine receptor D4)
- SGK1 (serum/glucocorticoid regulated kinase 1)
- HCN4 (hyperpolarization activated cyclic nucleotide gated potassium channel 4)
- COMT (catechol-O-methyltransferase)
- ABCA4 (ATP binding cassette subfamily A member 4)
- DRD3 (dopamine receptor D3)
- FMR1 (fragile X messenger ribonucleoprotein 1)
- SLC6A3 (solute carrier family 6 member 3)
- PLN (phospholamban)
- GABRA1 (gamma-aminobutyric acid type A receptor subunit alpha1)
- GRIN3A (glutamate ionotropic receptor NMDA type subunit 3A)
- CNTF (ciliary neurotrophic factor)
